# enoyl-CoA hydratase activity

Organism: Macaca mulatta
Source: Gene Ontology annotations
Aspect: molecular function
Evidence codes: IBA biological aspect of ancestor; IEA electronic annotation

Catalysis of the reaction: a 3-hydroxy-fatty acyl-CoA = a enoyl-CoA + H2O. This reaction usually occurs in the reverse direction, leading to the reduction of the double bound of enoyl-CoA in position 2 or 3. Specific reactions catalyzed include: a 4-saturated-(3S)-3-hydroxyacyl-CoA = a (3E)-enoyl-CoA + H2O and a (3S)-3-hydroxyacyl-CoA = a (2E)-enoyl-CoA + H2O.

Genes annotated directly (6):
- EHHADH (enoyl-CoA hydratase and 3-hydroxyacyl CoA dehydrogenase): enables, IEA
- AUH (AU RNA binding methylglutaconyl-CoA hydratase): enables, IBA; IEA
- ECHDC2 (enoyl-CoA hydratase domain containing 2): enables, IBA; IEA
- ECHS1 (enoyl-CoA hydratase, short chain 1): enables, IEA
- HSD17B4 (hydroxysteroid 17-beta dehydrogenase 4): enables, IEA
- HADHA (hydroxyacyl-CoA dehydrogenase trifunctional multienzyme complex subunit alpha): enables, IEA; IBA

Further genes annotated to more specific terms (6):
CDYL HACD1 HACD2 HACD3 HACD4 RPP14

Identifier: GO:0004300
Synonyms: 3-hydroxy-fatty acyl-CoA dehydratase; 3-hydroxyacyl-CoA dehydratase; short-chain enoyl-CoA hydratase activity
Parent terms: is a hydro-lyase activity
Child terms with annotated genes: 3-hydroxyacyl-CoA dehydratase activity (8); 3-hydroxypropionyl-CoA dehydratase activity (1)
